Set: ncf2
Species: Homo sapiens
Database: Harmonizome dataset GeneRIF Biological Term Annotations
Description: neutrophil cytosolic factor 2. This gene encodes neutrophil cytosolic factor 2, the 67-kilodalton cytosolic subunit of the multi-protein NADPH oxidase complex found in neutrophils. This oxidase produces a burst of superoxide which is delivered to the lumen of the neutrophil phagosome. Mutations in this gene, as well as in other NADPH oxidase subunits, can result in chronic granulomatous disease, a disease that causes recurrent infections by catalase-positive organisms. Alternative splicing results in multiple transcript variants encoding different isoforms. [provided by RefSeq, Jun 2010] (NCBI Entrez Gene Database, 4688)
Set type: biological term
Association: gene-biological term associations from literature-supported statements describing functions of genes
Measurement: association by literature curation

Genes (18):
- CYBB (cytochrome b-245 beta chain)
- CYBA (cytochrome b-245 alpha chain)
- NFKB1 (nuclear factor kappa B subunit 1)
- IRF8 (interferon regulatory factor 8)
- NCF1 (neutrophil cytosolic factor 1)
- STAT1 (signal transducer and activator of transcription 1)
- SELP (selectin P)
- IRAK3 (interleukin 1 receptor associated kinase 3)
- IFIH1 (interferon induced with helicase C domain 1)
- ITGB2 (integrin subunit beta 2)
- NCF2 (neutrophil cytosolic factor 2)
- SOD1 (superoxide dismutase 1)
- RAC2 (Rac family small GTPase 2)
- IKZF1 (IKAROS family zinc finger 1)
- HOXA10 (homeobox A10)
- TYK2 (tyrosine kinase 2)
- ALOX5 (arachidonate 5-lipoxygenase)
- PLAGL2 (PLAG1 like zinc finger 2)
